Organism: Homo sapiens
Source: miEAA, miRPathDB GO Cellular component mature

microRNAs (67):
hsa-miR-1-3p hsa-miR-100-5p hsa-miR-10a-5p hsa-miR-1180-3p hsa-miR-124-3p hsa-miR-1255a hsa-miR-1255b-5p hsa-miR-1296-5p hsa-miR-1301-3p hsa-miR-133a-5p hsa-miR-133b hsa-miR-142-3p hsa-miR-142-5p hsa-miR-145-5p hsa-miR-149-5p hsa-miR-155-5p hsa-miR-15b-5p hsa-miR-16-5p hsa-miR-17-3p hsa-miR-18a-3p hsa-miR-1914-3p hsa-miR-193b-3p hsa-miR-199a-5p hsa-miR-200a-3p hsa-miR-200b-3p
hsa-miR-200c-3p hsa-miR-20a-5p hsa-miR-218-5p hsa-miR-221-3p hsa-miR-222-3p hsa-miR-23b-3p hsa-miR-30a-5p hsa-miR-30c-5p hsa-miR-31-5p hsa-miR-324-3p hsa-miR-328-3p hsa-miR-331-3p hsa-miR-34a-5p hsa-miR-3691-5p hsa-miR-3912-3p hsa-miR-3928-3p hsa-miR-3973 hsa-miR-423-5p hsa-miR-4300 hsa-miR-4464 hsa-miR-4477a hsa-miR-448 hsa-miR-484 hsa-miR-485-3p hsa-miR-489-5p
hsa-miR-5194 hsa-miR-5590-3p hsa-miR-5591-5p hsa-miR-582-5p hsa-miR-6068 hsa-miR-615-3p hsa-miR-651-3p hsa-miR-652-3p hsa-miR-6726-5p hsa-miR-6738-5p hsa-miR-6782-5p hsa-miR-744-5p hsa-miR-877-3p hsa-miR-920 hsa-miR-92a-3p hsa-miR-92b-3p hsa-miR-93-5p

microRNA set: cell-substrate junction
